Organism: Mus musculus
Source: miEAA, GO Annotations indirect mature

microRNAs (50):
- mmu-miR-10a-5p
- mmu-miR-10b-5p
- mmu-miR-1187
- mmu-miR-1192
- mmu-miR-1194
- mmu-miR-1198-5p
- mmu-miR-139-5p
- mmu-miR-155-5p
- mmu-miR-17-5p
- mmu-miR-186-5p
- mmu-miR-188-3p
- mmu-miR-212-5p
- mmu-miR-223-3p
- mmu-miR-290a-5p
- mmu-miR-292a-5p
- mmu-miR-298-5p
- mmu-miR-3057-3p
- mmu-miR-3064-5p
- mmu-miR-3082-5p
- mmu-miR-3085-3p
- mmu-miR-3103-3p
- mmu-miR-329-3p
- mmu-miR-338-3p
- mmu-miR-339-5p
- mmu-miR-362-3p
- mmu-miR-381-3p
- mmu-miR-466a-5p
- mmu-miR-466d-5p
- mmu-miR-466e-5p
- mmu-miR-466f-3p
- mmu-miR-466i-3p
- mmu-miR-466i-5p
- mmu-miR-466k
- mmu-miR-466l-5p
- mmu-miR-466p-5p
- mmu-miR-467f
- mmu-miR-495-3p
- mmu-miR-5101
- mmu-miR-511-3p
- mmu-miR-5110
- mmu-miR-5113
- mmu-miR-5135
- mmu-miR-539-3p
- mmu-miR-669b-5p
- mmu-miR-669f-3p
- mmu-miR-691
- mmu-miR-703
- mmu-miR-706
- mmu-miR-709
- mmu-miR-759

microRNA set: transcription factor TFIIH holo complex (GO:0005675)
